Organism: Rattus norvegicus
Source: Gene Ontology annotations
Aspect: biological process
Evidence codes: ISO sequence orthology; ISS sequence or structural similarity

Genes annotated directly (2):
- Ros1 (ROS proto-oncogene 1 , receptor tyrosine kinase): involved in, ISS; ISO
- Shroom3 (shroom family member 3): acts upstream of or within, ISO

Further genes annotated to more specific terms (26):
C1galt1, Cdh1, Cdkn1a, Dicer1, Gpat4, Hif1a, Hoxa5, Il6st, Klf5, Mir203, Mir7-1, Mir7-2, Nkx3-2, Prdm1, Rara, Rarb, Rarg, Si, Spdef, Src, Tgfb1, Tigar, Tmigd1, Tyms, Yap1,
Yipf6

GO term: columnar/cuboidal epithelial cell development
The process whose specific outcome is the progression of a columnar/cuboidal epithelial cell over time, from its formation to the mature structure. A columnar/cuboidal epithelial cell is a cell usually found in a two dimensional sheet with a free surface. Columnar/cuboidal epithelial cells take on the shape of a column or cube.
Identifier: GO:0002066
Parent terms: is a epithelial cell development; part of columnar/cuboidal epithelial cell differentiation
Child terms with annotated genes: glandular epithelial cell development (4); columnar/cuboidal epithelial cell maturation (8); intestinal epithelial cell development (21)
